microRNA set: NONMMUG036015
Species: Mus musculus
Database: miEAA, NPInter precursor

microRNAs (1):
- mmu-mir-122
